Organism: Saccharomyces cerevisiae S288C
Source: Saccharomyces Genome Database phenotype annotations

Genes whose perturbation gives this phenotype (1):
- HSL7 (protein arginine N-methyltransferase): null, classical genetics, elevated temperature (37°C) PMID:10407278

Phenotype: resistance to chemicals: normal (verapamil)
Parent terms: is a resistance to chemicals: normal
